Organism: Homo sapiens
Source: MSigDB 2026.2.Hs, Human Phenotype Ontology

Members (6):
CTSC PSEN1 PSENEN TOP2B IL17RA OTULIN

Gene set: HP_CHRONIC_FURUNCULOSIS
Chronic furunculosis. A furuncle (boil) is a skin infection involving an entire hair follicle and nearby skin tissue. Chronic furunculosis refers to recurrent episodes of furuncles, often caused by recurrent staphylococcus infection. [https://orcid.org/0000-0002-0736-9199]
Exact source: HP:0011132
